# ichthyosis

Organism: Homo sapiens
Source: DISEASES (Jensen lab), knowledge channel; confidence from 1 to 5

A skin disease characterized by drying and scaling of skin with the accumulation of thick scales and cracks that may be painful or bleed.

Genes annotated directly: confidence 5, MedlinePlus (12):
- ABCA12 (ATP binding cassette subfamily A member 12)
- ALOX12B (arachidonate 12-lipoxygenase, 12R type)
- ALOXE3 (arachidonate epidermal lipoxygenase 3)
- CASP14 (caspase 14)
- CERS3 (ceramide synthase 3)
- CYP4F22 (cytochrome P450 family 4 subfamily F member 22)
- KRT1 (keratin 1)
- KRT10 (keratin 10)
- LIPN (lipase family member N)
- NIPAL4 (NIPA like domain containing 4)
- PNPLA1 (patatin like domain 1, omega-hydroxyceramide transacylase)
- TGM1 (transglutaminase 1)

Further genes annotated to more specific terms (5):
- ABHD5 (abhydrolase domain containing 5, lysophosphatidic acid acyltransferase)
- ALDH3A2 (aldehyde dehydrogenase 3 family member A2)
- NSDHL (NAD(P) dependent 3-beta-hydroxysteroid dehydrogenase NSDHL)
- SPINK5 (serine peptidase inhibitor Kazal type 5)
- STIM1 (stromal interaction molecule 1)

Identifier: DOID:1697
Synonyms: ichthyoses; non-syndromic ichthyosis; xeroderma; xerodermas
Parent terms: is a keratosis; is a Skin Abnormalities; is a Infant, Newborn, Diseases
Child terms with annotated genes: Stormorken syndrome (1); autosomal recessive congenital ichthyosis (13); Sjogren-Larsson syndrome (1); epidermolytic hyperkeratosis (2)
